Organism: Homo sapiens
Source: Rat Genome Database disease ontology annotations
Evidence codes: IEP expression pattern; ISO sequence orthology

Genes annotated directly (2):
- MARCO (macrophage receptor with collagenous structure): disease progression, ISO PMID:28298522
- CXCL8 (C-X-C motif chemokine ligand 8): severity, IEP PMID:24211414

Further genes annotated to more specific terms (163):
CXCR3, PIK3CG, CRHR1, RORC, FOXP3, CXCL11, AGER, LBP, IL23A, EDN1, CLEC5A, IFNG, LEPR, IL13, MMP9, HTRA3, SERPINE1, PTEN, PRKN, C5, CAT, MAPK1, IL33R, IL1A, PLAC8,
CCL8, AICDA, CXCR2, ACE2, HMOX1, CXCL5, ITGB2, INHBA, PLD4, TLR6, IL18, COL6A1, FCER2, C3AR1, EIF2S3, TLR2, MAPK8, IL17F, AKT1, HDC, IL6, SFTPD, ACE, IFNGR1, IL15RA,
ATP1B2, LEP, CXCL2, IL1B, TGFB1, TLR9, DNASE1L3, LCN2, IFNAR1, FN1, CXCL3, SFTPB, MPO, CSF3R, TREM1, CCR2, CD274, GP1BA, CD40, CD80, CHAT, PMP22, GALC, CCL19, ADA,
TCF7, RIPK3, MBL2, TNF, COL3A1, FCGR2A, STING1, IL33, CLEC4M, IL10, CCL2, CRP, CHI3L1, TLR4, PTPN11, IL17C, BTK, CCR7, GRK2, ALOX5, NOS2, FGD1, LZTR1, PIK3CD, SFTPA1,
SFTPC, ZC3H12A, STAT3, IL1RN, CYP2J2, IL17A, CCL5, CX3CL1, IRAK3, FLT1, IL22RA2, PDPN, COL6A2, CRHR2, IFNGR2, IL15, MASP2, NOD2, NOD1, TNFRSF1B, CXCL6, IRF3, SIRT1, TNFRSF1A, CFTR,
CXCL10, CCL4, TLR5, PRPS1, ATM, ABCC1, DEFB4A, IL22, CCR5, SPIB, CD14, F2, MC1R, HP, IDO2, CXCL1, PDCD1, SLC35A2, ICAM1, MS4A1, KLRF1, TCL1A, MAPK3, PGF, ITGB3,
CHUK, TNFRSF13C, CD86, CSF3, IDO1, NCR1, C3, PECAM1, CHIT1, CXCL9, LAMP1, UPF3B, IRF1

Disease: Bacterial Lung Diseases
Pulmonary diseases caused by bacterial infections.
Identifier: DOID:9008559
Parent terms: is a bacterial infectious disease; is a lung disease; is a Respiratory Tract Infections
Child terms with annotated genes: pneumonic tularemia (1); bacterial pneumonia (165)
